# tRNA (guanine-N7)-methylation

Organism: Xenopus tropicalis
Source: Gene Ontology annotations
Aspect: biological process
Evidence codes: IEA electronic annotation; ISS sequence or structural similarity

The process whereby a guanine in a tRNA is methylated at the N7 position of guanine.

Genes annotated directly (2):
- mettl1 (methyltransferase 1, tRNA methylguanosine): acts upstream of or within, ISS; IEA
- wdr4 (WD repeat domain 4): acts upstream of or within, IEA

Identifier: GO:0106004
Parent terms: is a tRNA methylation; is a RNA (guanine-N7)-methylation
